Organism: Homo sapiens
Source: Probes & Drugs

Targets (72):
- ABCB1 (ATP binding cassette subfamily B member 1): biochemical pActivity 5.96; cellular pActivity 5.68
- ABCB1A: cellular pActivity 4.64
- ABCB1B: cellular pActivity 5.7
- ADORA3 (adenosine A3 receptor): biochemical pActivity 4.81
- ADRA1A (adrenoceptor alpha 1A): biochemical pActivity 5.63
- ADRA1B (adrenoceptor alpha 1B): biochemical pActivity 5.63
- ADRA1D (adrenoceptor alpha 1D): biochemical pActivity 5.63
- ADRA2A (adrenoceptor alpha 2A): biochemical pActivity 4.68; cellular pActivity 5.02
- ADRA2C (adrenoceptor alpha 2C): biochemical pActivity 4.8; cellular pActivity 5.84
- ADRB3 (adrenoceptor beta 3): biochemical pActivity 5.11
- AVPR2 (arginine vasopressin receptor 2): biochemical pActivity 4.83
- BLM (BLM RecQ like helicase): biochemical pActivity 4.35
- CACNA1C (calcium voltage-gated channel subunit alpha1 C): biochemical pActivity 4.94; cellular pActivity 5.47
- CACNA1D (calcium voltage-gated channel subunit alpha1 D): cellular pActivity 6.03
- CACNA1F (calcium voltage-gated channel subunit alpha1 F): cellular pActivity 6.03
- CACNA1S (calcium voltage-gated channel subunit alpha1 S): cellular pActivity 6.03
- CCR5 (C-C motif chemokine receptor 5): cellular pActivity 6.02
- CHRM1 (cholinergic receptor muscarinic 1): binding agent; biochemical pActivity 5.54; cellular pActivity 5.22
- CHRM2 (cholinergic receptor muscarinic 2): binding agent; biochemical pActivity 5.19
- CHRM3 (cholinergic receptor muscarinic 3): antagonist
- CHRM4 (cholinergic receptor muscarinic 4): binding agent
- CHRM5 (cholinergic receptor muscarinic 5): binding agent
- CYP1A2 (cytochrome P450 family 1 subfamily A member 2): biochemical pActivity 4.9
- CYP2C19 (cytochrome P450 family 2 subfamily C member 19): biochemical pActivity 8.0
- CYP2D6 (cytochrome P450 family 2 subfamily D member 6 (gene/pseudogene)): biochemical pActivity 5.4
- CYP2J2 (cytochrome P450 family 2 subfamily J member 2): inhibitor; biochemical pActivity 5.09; cellular pActivity 5.09
- CYP3A4 (cytochrome P450 family 3 subfamily A member 4): biochemical pActivity 6.5
- DRD1 (dopamine receptor D1): biochemical pActivity 5.29; cellular pActivity 5.72
- DRD2 (dopamine receptor D2): cellular pActivity 5.45
- DRD3 (dopamine receptor D3): biochemical pActivity 5.59; cellular pActivity 6.06
- EGFR (epidermal growth factor receptor): cellular pActivity 5.45
- FTL (ferritin light chain): biochemical pActivity 4.55
- FYN (FYN proto-oncogene, Src family tyrosine kinase): cellular pActivity 5.21
- GAA (alpha glucosidase): biochemical pActivity 4.25
- GHSR (growth hormone secretagogue receptor): biochemical pActivity 4.95
- GMNN (geminin DNA replication inhibitor): biochemical pActivity 4.95
- HIF1A (hypoxia inducible factor 1 subunit alpha): biochemical pActivity 5.5
- HRH1 (histamine receptor H1): antagonist; biochemical pActivity 7.4; cellular pActivity 7.66; drug target
- HRH2 (histamine receptor H2): biochemical pActivity 5.76
- HTR1A (5-hydroxytryptamine receptor 1A): biochemical pActivity 4.87; cellular pActivity 4.88
- HTR2A (5-hydroxytryptamine receptor 2A): biochemical pActivity 5.94; cellular pActivity 6.86
- HTR2B (5-hydroxytryptamine receptor 2B): biochemical pActivity 6.18; cellular pActivity 7.32
- HTR2C (5-hydroxytryptamine receptor 2C): biochemical pActivity 5.07; cellular pActivity 6.05
- HTR6 (5-hydroxytryptamine receptor 6): biochemical pActivity 5.11; cellular pActivity 6.05
- HTT (huntingtin): biochemical pActivity 4.65
- KCNH1 (potassium voltage-gated channel subfamily H member 1): blocker; biochemical pActivity 7.8
- KCNH2 (potassium voltage-gated channel subfamily H member 2): blocker, inhibitor; biochemical pActivity 7.3; cellular pActivity 6.89
- KMT2A (lysine methyltransferase 2A): biochemical pActivity 5.7
- LEF: biochemical pActivity 5.5
- LMNA (lamin A/C): biochemical pActivity 5.05
- LUXR: biochemical pActivity 4.04
- MAPT (microtubule associated protein tau): biochemical pActivity 5.98
- MC3R (melanocortin 3 receptor): biochemical pActivity 5.22
- MC4R (melanocortin 4 receptor): biochemical pActivity 5.07
- MEN1 (menin 1): biochemical pActivity 5.7
- MTOR (mechanistic target of rapamycin kinase): cellular pActivity 4.73
- NFO: biochemical pActivity 5.9
- NPSR1 (neuropeptide S receptor 1): biochemical pActivity 4.9
- NPY1R (neuropeptide Y receptor Y1): biochemical pActivity 4.56
- OPRK1 (opioid receptor kappa 1): biochemical pActivity 4.99
- OPRM1 (opioid receptor mu 1): biochemical pActivity 4.99
- PMP22 (peripheral myelin protein 22): biochemical pActivity 4.07
- RORC (RAR related orphan receptor C): biochemical pActivity 4.82
- SCN5A (sodium voltage-gated channel alpha subunit 5): biochemical pActivity 6.01; cellular pActivity 5.48
- SLC6A2 (solute carrier family 6 member 2): biochemical pActivity 5.26; cellular pActivity 5.72
- SLC6A3 (solute carrier family 6 member 3): biochemical pActivity 5.93; cellular pActivity 6.64
- SLC6A4 (solute carrier family 6 member 4): biochemical pActivity 5.08
- TACR1 (tachykinin receptor 1): biochemical pActivity 5.17
- TACR2 (tachykinin receptor 2): cellular pActivity 5.81
- TBXA2R (thromboxane A2 receptor): cellular pActivity 5.19
- THPO (thrombopoietin): biochemical pActivity 5.6
- TSPO (translocator protein): biochemical pActivity 9.0

Compound: TERFENADINE
